Organism: Mus musculus
Source: MSigDB 2026.2.Mm, Mammalian Phenotype Ontology

Members (24):
- Acer1 (alkaline ceramidase 1)
- Adipor2 (adiponectin receptor 2)
- Akt2 (Akt serine/threonine kinase 2)
- Apmap (adipocyte plasma membrane associated protein)
- Apoe (apolipoprotein E)
- Ces1g (carboxylesterase 1G)
- Ces2a (carboxylesterase 2A)
- Cidea (cell death-inducing DNA fragmentation factor, alpha subunit-like effector A)
- Dock7 (dedicator of cytokinesis 7)
- Dok1 (docking protein 1)
- Gpd2 (glycerol phosphate dehydrogenase 2, mitochondrial)
- Htr2c (5-hydroxytryptamine (serotonin) receptor 2C)
- Itprid2 (ITPR interacting domain containing 2)
- Lclat1 (lysocardiolipin acyltransferase 1)
- Lgals12 (lectin, galactose binding, soluble 12)
- Lmna (lamin A)
- Lncenc1 (long non-coding RNA, embryonic stem cells expressed 1)
- Lpin1 (lipin 1)
- Nr2c2 (nuclear receptor subfamily 2, group C, member 2)
- Otud3 (OTU domain containing 3)
- Pparg (peroxisome proliferator activated receptor gamma)
- Selenov (selenoprotein V)
- Sertad2 (SERTA domain containing 2)
- Tmem18 (transmembrane protein 18)

Gene set: MP_ABNORMAL_BROWN_ADIPOSE_TISSUE_MASS
aberrant physical bulk or volume of brown adipose tissue
Exact source: MP:0014168
